Disease: endometrial adenocarcinoma
Species: Homo sapiens
Database: Alliance of Genome Resources disease annotations
Description: An endometrial carcinoma that derives from epithelial cells of glandular origin.
Identifier: DOID:2870
Synonyms: adenocarcinoma of endometrium; adenocarcinoma of the endometrium; adenocarcinoma of uterus; EEC; endometrial adenoacanthoma; endometrial endometrioid adenocarcinoma
Parent terms: is a adenocarcinoma; is a Endometrioid Carcinomas
Child terms with annotated genes: endometrial serous adenocarcinoma (2)
Evidence codes: IAGP association of genotype and phenotype; IDA direct assay; IEA electronic annotation; IEP expression pattern; IGI genetic interaction; IMP mutant phenotype

Associated genes (20):
- ANGPT1 (angiopoietin 1): marker, IEP PMID:17295646
- ANGPT2 (angiopoietin 2): marker, IEP PMID:17295646
- ARID1A (AT-rich interaction domain 1A): implicated, IMP PMID:21900401
- AXIN2 (axin 2): implicated, IGI PMID:11940574
- BET1L (Bet1 golgi vesicular membrane trafficking protein like): marker, IEP PMID:28654152
- CD55 (CD55 molecule (Cromer blood group)): marker, IEP PMID:11506079
- EBAG9 (estrogen receptor binding site associated antigen 9): marker, IEP PMID:16112719
- FOXO3 (forkhead box O3): marker, IEP PMID:26045339
- GPX3 (glutathione peroxidase 3): marker via orthology, IEA based on Gpx3 (Rno)
- IRF1 (interferon regulatory factor 1): implicated via orthology, IEA based on Irf1 (Rno)
- KRAS (KRas proto-oncogene, GTPase): implicated via orthology, IEA based on Kras (Rno)
- MAPK1 (mitogen-activated protein kinase 1): implicated, IDA PMID:23402905 | marker, IEP PMID:14760076
- MAPK3 (mitogen-activated protein kinase 3): implicated, IDA PMID:23402905 | marker, IEP PMID:14760076
- PDCD10 (programmed cell death 10): marker, IEP PMID:32186778
- PIK3R1 (phosphoinositide-3-kinase regulatory subunit 1): implicated, IAGP PMID:21478295
- PTGES (prostaglandin E synthase): marker, IEP PMID:11592775
- RRM2 (ribonucleotide reductase regulatory subunit M2): implicated via orthology, IEA based on Rrm2 (Rno)
- TGFBR3 (transforming growth factor beta receptor 3): marker, IEP PMID:15745937
- TP53 (tumor protein p53): implicated, IAGP PMID:1540970 | marker, IEP PMID:1540970
- TSG101 (tumor susceptibility 101): implicated, IDA PMID:10027311

Shown not to apply (1):
- JUN (Jun proto-oncogene, AP-1 transcription factor subunit): not marker, IEP PMID:10684716

Further genes annotated to more specific terms (2):
- BRCA2 (BRCA2 DNA repair associated)
- POLE (DNA polymerase epsilon, catalytic subunit)
